# XBP1

Organism: Homo sapiens
Source: Harmonizome dataset TRANSFAC Curated Transcription Factor Targets
Set type: transcription factor
Association: target gene-transcription factor associations from low-throughput or high-throughput transcription factor functional studies
Measurement: association by data aggregation

X-box binding protein 1. This gene encodes a transcription factor that regulates MHC class II genes by binding to a promoter element referred to as an X box. This gene product is a bZIP protein, which was also identified as a cellular transcription factor that binds to an enhancer in the promoter of the T cell leukemia virus type 1 promoter. It may increase expression of viral proteins by acting as the DNA binding partner of a viral transactivator. It has been found that upon accumulation of unfolded proteins in the endoplasmic reticulum (ER), the mRNA of this gene is processed to an active form by an unconventional splicing mechanism that is mediated by the endonuclease inositol-requiring enzyme 1 (IRE1). The resulting loss of 26 nt from the spliced mRNA causes a frame-shift and an isoform XBP1(S), which is the functionally active transcription factor. The isoform encoded by the unspliced mRNA, XBP1(U), is constitutively expressed, and thought to function as a negative feedback regulator of XBP1(S), which shuts off transcription of target genes during the recovery phase of ER stress. A pseudogene of XBP1 has been identified and localized to chromosome 5. [provided by RefSeq, Jul 2008] (NCBI Entrez Gene Database, 7494)

Genes (132):
- NKX2-2 (NK2 homeobox 2)
- EML1 (EMAP like 1)
- SND1 (staphylococcal nuclease and tudor domain containing 1)
- SRPRA (SRP receptor subunit alpha)
- EPB41 (erythrocyte membrane protein band 4.1)
- PDIA4 (protein disulfide isomerase family A member 4)
- RHEBL1 (RHEB like 1)
- HCRTR2 (hypocretin receptor 2)
- MORF4L2 (mortality factor 4 like 2)
- MMP14 (matrix metallopeptidase 14)
- FKBP14 (FKBP prolyl isomerase 14)
- PCYT1B (phosphate cytidylyltransferase 1B, choline)
- ITCH (itchy E3 ubiquitin protein ligase)
- RUVBL2 (RuvB like AAA ATPase 2)
- JADE1 (jade family PHD finger 1)
- SEC24D (SEC24 homolog D, COPII component)
- KIF12 (kinesin family member 12)
- PTCHD1 (patched domain containing 1)
- RPRD2 (regulation of nuclear pre-mRNA domain containing 2)
- TMEM125 (transmembrane protein 125)
- TSPAN7 (tetraspanin 7)
- HOXB5 (homeobox B5)
- SRSF1 (serine and arginine rich splicing factor 1)
- STAT3 (signal transducer and activator of transcription 3)
- PRELID1 (PRELI domain containing 1)
- RBM39 (RNA binding motif protein 39)
- ARFGAP3 (ARF GTPase activating protein 3)
- HOXA11 (homeobox A11)
- ASXL2 (ASXL transcriptional regulator 2)
- ELF1 (E74 like ETS transcription factor 1)
- PIM1 (Pim-1 proto-oncogene, serine/threonine kinase)
- SEC61A1 (SEC61 translocon subunit alpha 1)
- RAB24 (RAB24, member RAS oncogene family)
- INTS9 (integrator complex subunit 9)
- APLN (apelin)
- SIK2 (salt inducible kinase 2)
- PURA (purine rich element binding protein A)
- TCF4 (transcription factor 4)
- PLEKHF1 (pleckstrin homology and FYVE domain containing 1)
- HMBOX1 (homeobox containing 1)
- YIPF5 (Yip1 domain family member 5)
- PAX1 (paired box 1)
- MRPS18B (mitochondrial ribosomal protein S18B)
- ELAVL2 (ELAV like RNA binding protein 2)
- ARMCX3 (armadillo repeat containing X-linked 3)
- SNTB2 (syntrophin beta 2)
- ABTB2 (ankyrin repeat and BTB domain containing 2)
- GLA (galactosidase alpha)
- NEUROD2 (neuronal differentiation 2)
- GTF2A1 (general transcription factor IIA subunit 1)
- RFTN2 (raftlin family member 2)
- RBM26 (RNA binding motif protein 26)
- TRPC4AP (transient receptor potential cation channel subfamily C member 4 associated protein)
- ARMCX2 (armadillo repeat containing X-linked 2)
- SRP68 (signal recognition particle 68)
- GOSR2 (golgi SNAP receptor complex member 2)
- PPP2R3A (protein phosphatase 2 regulatory subunit B''alpha)
- IRS4 (insulin receptor substrate 4)
- TRIM55 (tripartite motif containing 55)
- UBE2B (ubiquitin conjugating enzyme E2 B)
- PRRX1 (paired related homeobox 1)
- LRRC59 (leucine rich repeat containing 59)
- DENND5A (DENN domain containing 5A)
- ZBTB47 (zinc finger and BTB domain containing 47)
- LHX5 (LIM homeobox 5)
- GALE (UDP-galactose-4-epimerase)
- MAP3K13 (mitogen-activated protein kinase kinase kinase 13)
- DUSP7 (dual specificity phosphatase 7)
- MGAT2 (alpha-1,6-mannosyl-glycoprotein 2-beta-N-acetylglucosaminyltransferase)
- RBP5 (retinol binding protein 5)
- HOXB7 (homeobox B7)
- SRSF5 (serine and arginine rich splicing factor 5)
- FOXRED1 (FAD dependent oxidoreductase domain containing 1)
- CYP26A1 (cytochrome P450 family 26 subfamily A member 1)
- GARS1 (glycyl-tRNA synthetase 1)
- HOXA3 (homeobox A3)
- TYRO3 (TYRO3 protein tyrosine kinase)
- KDELR1 (KDEL endoplasmic reticulum protein retention receptor 1)
- PRDX4 (peroxiredoxin 4)
- DNAJB4 (DnaJ heat shock protein family (Hsp40) member B4)
- DHDDS (dehydrodolichyl diphosphate synthase subunit)
- KISS1 (KiSS-1 metastasis suppressor)
- USO1 (USO1 vesicle transport factor)
- WFIKKN2 (WAP, follistatin/kazal, immunoglobulin, kunitz and netrin domain containing 2)
- CADPS (calcium dependent secretion activator)
- QRICH1 (glutamine rich 1)
- TM9SF1 (transmembrane 9 superfamily member 1)
- SEMA3B (semaphorin 3B)
- NPAS2 (neuronal PAS domain protein 2)
- SHOC1 (shortage in chiasmata 1)
- BCL11B (BCL11 transcription factor B)
- XPNPEP1 (X-prolyl aminopeptidase 1)
- MANF (mesencephalic astrocyte derived neurotrophic factor)
- SKIDA1 (SKI/DACH domain containing 1)
- CASK (calcium/calmodulin dependent serine protein kinase)
- HNRNPH2 (heterogeneous nuclear ribonucleoprotein H2)
- GYS1 (glycogen synthase 1)
- GLRA2 (glycine receptor alpha 2)
- MAGEL2 (MAGE family member L2)
- CLSTN3 (calsyntenin 3)
- MOGS (mannosyl-oligosaccharide glucosidase)
- TRIM46 (tripartite motif containing 46)
- HBP1 (HMG-box transcription factor 1)
- CCND1 (cyclin D1)
- IL1RAPL1 (interleukin 1 receptor accessory protein like 1)
- RAB1A (RAB1A, member RAS oncogene family)
- OSBP (oxysterol binding protein)
- NMNAT2 (nicotinamide nucleotide adenylyltransferase 2)
- SYT3 (synaptotagmin 3)
- PPP1R10 (protein phosphatase 1 regulatory subunit 10)
- TRIB2 (tribbles pseudokinase 2)
- RAB25 (RAB25, member RAS oncogene family)
- TP53INP2 (tumor protein p53 inducible nuclear protein 2)
- SLC30A5 (solute carrier family 30 member 5)
- RPL36AL (ribosomal protein L36a like)
- RGS1 (regulator of G protein signaling 1)
- CDC42 (cell division cycle 42)
- ADCYAP1 (adenylate cyclase activating polypeptide 1)
- DNM3 (dynamin 3)
- CITED1 (Cbp/p300 interacting transactivator with ED-rich tail 1)
- LMBRD1 (LMBR1 domain containing 1)
- REEP3 (receptor accessory protein 3)
- KRTCAP2 (keratinocyte associated protein 2)
- SOX21 (SRY-box transcription factor 21)
- E2F3 (E2F transcription factor 3)
- IL10 (interleukin 10)
- SULF1 (sulfatase 1)
- GRIA3 (glutamate ionotropic receptor AMPA type subunit 3)
- ARL1 (ARF like GTPase 1)
- GPR3 (G protein-coupled receptor 3)
- EPC1 (enhancer of polycomb 1)
- HID1 (HID1 domain containing)

Link: http://www.ncbi.nlm.nih.gov/gene/7494
